Disease: Charcot Gait
Species: Homo sapiens
Database: DisGeNET, curated associations
UMLS: C0231693
Class: Finding

Associated genes (4):
- L1CAM (L1 cell adhesion molecule): score 0.30; CTD; 1 papers
- SOD1 (superoxide dismutase 1): score 0.30; CTD; 1 papers
- MSL3 (MSL complex subunit 3): score 0.30; CTD; 1 papers
- TTC19 (tetratricopeptide repeat domain 19): score 0.30; CTD; 1 papers
